microRNA set: response to nitrosative stress (GO:0051409)
Species: Homo sapiens
Database: miEAA, GO Annotations indirect mature

microRNAs (24):
- hsa-miR-125b-5p
- hsa-miR-375-3p
- hsa-miR-381-3p
- hsa-miR-4328
- hsa-let-7f-2-3p
- hsa-let-7b-3p
- hsa-miR-145-5p
- hsa-let-7a-3p
- hsa-let-7f-1-3p
- hsa-miR-216b-3p
- hsa-miR-4666a-3p
- hsa-miR-8485
- hsa-miR-300
- hsa-miR-335-5p
- hsa-miR-603
- hsa-miR-181a-5p
- hsa-miR-4789-5p
- hsa-miR-1185-1-3p
- hsa-miR-342-3p
- hsa-miR-98-3p
- hsa-miR-1185-2-3p
- hsa-miR-5195-3p
- hsa-miR-377-3p
- hsa-miR-1178-3p
